# hypoxia hypersensitive WBPhenotype:0001989

Organism: Caenorhabditis elegans
Source: WormEnrichr library Phenotypes WormBase 2018
Set type: genes associated with a phenotype

Genes (14):
aak-2, aha-1, cep-1, cpl-1, dyn-1, gskl-2, hif-1, hlh-8, hsp-3, hsp-4, npp-5, san-1, spe-8, tra-3
